# methyl/ethyl malonyl-CoA decarboxylase activity

Organism: Escherichia coli K-12
Source: Gene Ontology annotations
Aspect: molecular function
Evidence codes: IDA direct assay; IEA electronic annotation

Catalysis of the reaction: (S)-methylmalonyl-CoA + H+ = CO2 + propanoyl-CoA or (2S)-ethylmalonyl-CoA + H+ = butanoyl-CoA + CO2.

Genes annotated directly (1):
- scpB (methylmalonyl-CoA decarboxylase): enables, IDA PMID:10769117; IEA

Identifier: GO:0004492
Parent terms: is a carboxy-lyase activity
